SRSF8
Homo sapiens, Enrichr library BioPlex 2017

Set type: proteins that physically interact with the named protein or belong to its complex
Resource: http://bioplex.hms.harvard.edu/

Genes (16):
- APOBEC3D (apolipoprotein B mRNA editing enzyme catalytic subunit 3D)
- CLK2 (CDC like kinase 2)
- CLK3 (CDC like kinase 3)
- ELAVL2 (ELAV like RNA binding protein 2)
- IL36RN (interleukin 36 receptor antagonist)
- LUC7L (LUC7 like)
- LUC7L2 (LUC7 like 2, pre-mRNA splicing factor)
- MECP2 (methyl-CpG binding protein 2)
- NKAPD1 (NKAP domain containing 1)
- NXF2 (nuclear RNA export factor 2)
- PIP4K2A (phosphatidylinositol-5-phosphate 4-kinase type 2 alpha)
- SNIP1 (Smad nuclear interacting protein 1)
- SNRNP70 (small nuclear ribonucleoprotein U1 subunit 70)
- SREK1 (splicing regulatory glutamic acid and lysine rich protein 1)
- TRA2A (transformer 2 alpha homolog)
- ZC3H18 (zinc finger CCCH-type containing 18)
